# RNA polymerase III core binding

Organism: Mus musculus
Source: Gene Ontology annotations
Aspect: molecular function
Evidence codes: IBA biological aspect of ancestor

Binding to an RNA polymerase III core enzyme, a multisubunit eukaryotic nuclear RNA polymerase typically composed of seventeen subunits.

Genes annotated directly (1):
- Maf1 (MAF1 homolog, negative regulator of RNA polymerase III): enables, IBA

Identifier: GO:0000994
Parent terms: is a RNA polymerase core enzyme binding
